Set: TG(14:1(9Z)/20:4(8Z,11Z,14Z,17Z)/22:4(7Z,10Z,13Z,16Z))
Species: Homo sapiens
Database: Harmonizome dataset HMDB Metabolites of Enzymes
Link: http://www.hmdb.ca/metabolites/HMDB48313
Set type: metabolite
Association: protein-metabolite associations by manual literature curation
Measurement: association by literature curation

Genes (34):
PNLIPRP1, APOA1, CETP, PNPLA4, DGAT2, SLC27A1, LIPA, CPT2, MOGAT3, PNPLA3, LIPC, LPL, APOA4, PNLIPRP2, DGAT1, CD36, PLB1, P4HB, LIPF, PNLIP, APOE, MOGAT2, LIPE, MOGAT1, APOB,
CES1, APOC3, CEL, CPT1A, APOA5, MTTP, LIPG, MGLL, CPT1B
